Organism: Homo sapiens
Source: ChEA3, GTEx co-expression library
Content: the 300 genes whose expression follows the factor's most closely across GTEx samples

Co-expressed genes (300):
DSCAM, TNR, NALF1, LINC00237, PODXL2, FBLL1, FAM169A, PHYHIPL, SEZ6L, TERF2IP, KIF1A, ATAT1, BEX1, MAP6, PHACTR3, BEX4, LRRC4B, CRMP1, ATCAY, MORN4, ZDHHC22, SCD5, SLC22A17, FBXO2, GDAP1,
SCN3A, DNER, KIF3A, TCEAL7, TMEM179, TCEAL6, GET1, REEP2, TCEAL2, TTBK1, HAP1, CDIP1, BEX2, CALY, GPR19, LHFPL3, CPT1C, SLC7A14, GDI1, NAP1L5, CACNG7, LINC01574, DLL3, YWHAE, TMIE,
CELF4, OLIG1, RUFY3, SYT17, GNG4, OLIG2, LY6H, INPP5F, CXXC4, KNDC1, STMN3, NPAS3, NORAD, KCNIP1, IGIP, NOL4, BCAN, NAP1L3, KIF5C, FAM219A, JAKMIP3, KBTBD6, TSPYL4, B4GALNT4, JAKMIP2,
C12orf76, NYAP1, SCG3, MAPK8IP2, TNK2, PSMD10, MTSS2, CEP15, ADGRA1, PNMA8A, MDGA2, UCHL1, CTNND2, FAM107A, ASTN1, BRD3OS, SARAF, LSAMP, GNAO1, MAPK10, TMEM59L, DNAJC6, RUNDC3A, AGAP1, BRSK1,
BEX5, ASIC2, B4GAT1, ATP13A2, LUZP2, PTPRZ1, RNFT2, SYNGR3, ZFR2, TUB, CLIP2, HSD11B1L, PCDH9, CSMD3, ELFN2, DCLK2, USP11, NRSN1, PRKACB, RHBDD2, RAB39B, SCOC, NACAD, MAPRE3, C18orf32,
APC2, SMIM18, MRFAP1, CELF3, ADCYAP1R1, DNAJB2, NCAM2, PCDH15, PEA15, FAM168A, GNAZ, SMIM10L2B, AGAP3, PABPC1L2B, NLGN3, CADPS, CAMK2N2, MANEAL, TMEM130, ATP6V0A1, NAT14, DPYSL2, INA, SNPH, BRINP3,
ARL6IP1, FSD1, SEZ6L2, CNTN1, HACD3, ASPHD1, MTURN, NRCAM, FAM181B, APBA1, PTPRN, ABAT, POU3F3, GPRASP3, ATP6V0E2, DTNA, MAPT, NR4A2, CSRNP3, HMX1, MT3, RTP5, CADM2, CPNE6, TCEAL5,
PTPRA, KBTBD11, ARL3, PRR36, VAMP2, ADGRB1, GPRASP2, CSPG5, DEAF1, TUBB3, PNMA8B, ZNF667-AS1, ADGRB3, KCNC4, BAALC, TRIM2, GDAP1L1, LINC00641, AMZ1, GRIA2, NRG3, FMN2, CLASP2, SOX1, PABPC1L2A,
KIAA0319, BEX3, FAIM2, RAB3C, SGSM1, WASF3, SHANK1, MED29, RALYL, SHISA7, ADCY8, PLEKHB1, BAALC-AS2, TMEM132A, FAM171B, CASD1, PNMA2, KIAA0408, GDF1, AP3B2, NALCN, MAP2, DLG2, HMGCLL1, DNAL1,
PREPL, MIR9-2HG, UNC79, MAGEH1, LINC01930, KLHL32, SYT13, ERC2, SOX3, SCAMP5, WDR17, CTXN2, ARHGEF26-AS1, ATP8A2, SOX2, SEPTIN3, CCDC184, ASIC1, SYT11, TSR2, PAAF1, SV2A, TAGLN3, PTPRN2, LRRTM2,
TMEM196, CELF5, EPB41L1, CHD5, GABRG1, NANOS3, AMER2, PNMA3, SNAP25-AS1, MPP2, CLIP3, MTCL3, OMG, MRFAP1L1, GRIK4, NECAP1, CASKIN1, GPRIN1, HDHD2, PTN, TPPP, NGB, CTNNA2, GRIK1, DSCAML1,
SEC61A2, C1QL2, ECE2, ENOPH1, SMIM10L2A, MIR9-1HG, LMTK3, CPE, NIM1K, VMA21, DCX, CSMD2, B3GAT2, TBCB, NAP1L2, JPH3, NRSN2, SUGT1, SORCS3, CSTPP1, APLP1, NDRG2, GDF11, NOVA2, SMIM29

Transcription factor: ZBTB8B (zinc finger and BTB domain containing 8B)
